Organism: Homo sapiens
Source: Enrichr library Jensen TISSUES (part 6 of 6)
Set type: genes or proteins expressed in a tissue or cell type
Resource: http://tissues.jensenlab.org/

Genes, continued:
PCBP1, N4BP2, AGPAT4, SLC6A12, NANS, BTBD3, SOAT1, REL, MRPS25, PRDM10, TXNL4B, AOC3, HMGCS1, GRAP2, ZNF71, AMDHD2, PTPN20, TMBIM4, ZNF280D, SPATA31D1, RCAN1, UBASH3A, SCAP, RSBN1L, TNFRSF12A,
NHERF1, BUD13, ZNF19, ELOVL1, SKAP2, AAMDC, SIGLEC1, RBBP9, SNRPB, MEAF6, TSPO, EIF2AK2, GABRA6, KCNJ16, RHBDL1, VPS37C, TFEC, WDR33, BCL9, GRIA2, MGAT5B, ANKUB1, RAP1GAP2, SHISAL2B, MVB12B,
LRRC74A, B3GNT1, VCF2, HHEX, AC002321, PCMTD1, BIRC8, ERO1A, NPR2, XG, SUMO4, RASSF4, ITFG2, REPS2, LRRC8D, HPF1, LBP, RASGRF2, SCAND1, ICE2, LRCH2, CFLAR, ANO2, KIF21A, PRPSAP1,
AZIN1, HAS2, ZNF326, MBD3, CEP85L, BRMS1, CAB39, SNX29, CRACD, NCBP2, VCPKMT, TAGLN3, MYADML2, CYSLTR2, FBXO24, ZNF28, TC2N, KCNE2, NLRP4, AK096379, NFIC, ADAT3, NDUFA8, CLEC12A, RBM15B,
TMEM53, ATG13, MLF1, PDE4C, RPS6KB1, SIRPG, ARHGAP30, DHX34, TAGLN, CCDC28A, EMX1, FYRD1, SNAPIN, NIM1K, CGREF1, ITGA2, GSE1, RPL36AL, COX18, FERRY3, TTC6, FEZ2, CNPY4, KMT5C, RBM38,
ACSL3, USP33, CTDP1, RPN2, TMPRSS11F, RPLP1, USP3, SH3BP5L, DAXX, LIMCH1, ATP6V1B1, RBL1, NUP85, RABEP2, ORC2, SHQ1, TOMM40L, DEMA1, MAP3K19, HOXB6, EHBP1L1, RAPGEF2, ANKRD13C, FAM186B, SLC35A2,
B9A019, CYRIA, MYO1E, RNF31, PMP22, NDUFB2, GOSR1, ATOH8, ARPP19, MACROD2, PYM1, TMEM219, DGLUCY, CPLX2, KRTAP24-1, PTRHD1, ZNF3, PTRH1, LRP6, BTN1A1, IMPA2, MARCHF9, ZNF526, NOAZFP, SPAG8,
GAS2, BDKRB1, AFAP1L2, DGKI, DNMT3L, PSG11, SURF4, CPE, RTN4RL2, VAMP7, SMPD2, ITGA1, GPI, FMNL1, CLEC4C, MARCHF8, COX7C, TMEM204, A2BGT6, EFEMP1, RLF, PER2, STPG1, TTC21B, LINGO4,
CCL5, LMNB2, BRMS1L, HNRNPA0, SP140L, HPCA, OR5L2, DHODH, ZNF460, ANKRD35, SGCZ, SV2A, GPR31, LPAR1, FRK, IGDCC4, DNAAF10, SSBP4, ADORA2B, SCO1, HBP1, WDFY2, SMPD1, TTC5, DNAJA2,
ARSF, SLC35E2A, ATP10A, LTBP4, CCDC102B, DNAJC22, GPR174, SYNGR3, FRAT1, DMRT3, GRK2, BZW2, SPINDOC, KCNH2, GFRA1, DNAJC11, GSTA5, PRX, RPL24, HEATR5B, MAGED1, UTP15, AP3M1, CRB2, FUZ,
CCDC92, ZNF500, SYT10, CCDC184, TMEM205, SENP6, MTHFD2, C5AR1, ACKR3, FGD1, ZNF280B, SAT1, RNF5, GFRA2, MITF, GLP2R, PNRC2, EDIL3, GOLGA8O, VMO1, PEX11G, ST14, VASP, HOOK3, XPC,
CUL9, PITPNM2, SSH2, GATA1, TOE1, GFM1, PES1, NDFIP1, HEG1, TBC1D4, SMC4, CRCP, CCDC9B, ERAP2, FLT1, OR1S1, GOLGA8B, SULT1A4, ATXN2, MBTD1, SNRNP25, TUBG2, TUBGCP2, STK17A, ARHGEF17,
CCNG2, H2AC12, GAB4, HDIP1, TOR1A, FAM216B, TCEAL8, NTPCR, MAK16, ITCH, GNB3, GREB1L, RRN3, NSMCE4A, DRG2, PRDX2, AMDHD1, TNRC18, FN1, ZNF572, KRTAP20-4, CEP152, VASH2, ONECUT2, COL21A1,
GAB1, CCL8, ITGB4, HARS2, OMG, DCBLD1, PPP1R3D, ARL6IP6, NDUFB9, DHRSX, FBXW12, DHRS12, PEX11B, RAB11A, EDN2, ZNF358, FMOD, IL20, EPYC, PTN, PTPN7, SPTBN4, CMTM1, HIC1, DLX2,
TCEAL7, OPA1, ZNF687, PKD2, OARD1, ANKK1, CFC1, CYTH2, SF3B1, EDDM3A, NRN1, STRIP2, PLPP6, FUT1, SLC35G1, PPIL4, PPP3R2, MT1E, YWHAZ, DOK1, VAMP8, SMIM7, METTL2B, NOCT, TCF15,
PLEKHG5, LARS1, UBE2E1, TMEM212, OBSCN, DNLZ, MYO1B, SGPP1, FAAP20, URGCP, RTRAF, WNT5B, YPEL3, DEF6, DCPS, RBM12B, CNN2, DDOST, MEIS3, GALNTL6, AK1, CDCA3, MRPL39, LINC02897, FIZ1,
CUL3, HLA-DPA1, KPNA6, MRPS16, CTRB1, CDCA5, MFSD8, MACO1, RER1, HMGCLL1, ZNF860, ZMAT1, STK38L, TMEM203, RPRM, C1QTNF9B, ZNF574, TULP3, KCTD21, FNDC10, ZZEF1, MC5R, ERCC3, VIP, RAD54L,
PRKRIP1, PNPLA3, TMEM154, BRAF, HOXB2, PLIN3, RPP25, HEMK2, TMEM79, C2CD5, COMMD8, NT5DC3, TNFRSF11B, SULT1E1, CSMD3, GJC3, PASD1, ACAP2, POLR1G, ARHGAP35, UBB, ZFPM2, CPED1, DCAF11, MFN2,
EOLA1, LPP, SPACA5, C19orf53, BMPER, DNAJC1, TMEM39B, COL6A1, APOC3, IFNB1, SLC4A2, CDC5L, SOD1, CD79A, TRIM50, GNGT2, MAPK1, RTTN, UFD1, TM9SF3, KATNA1, PANX1, KPNA2, CYP51A1, CTSE,
TGFBI, TMC2, ARL6IP5, MCM2, POPDC1, GOLPH3L, AHDC1, ZFYVE26, SCEL, SRSF3, ALG10, ZCCHC7, UBE2NL, RGPD8, SMCR8, B3GAT1, DUS4L, ATP5F1B, SNRPD3, TAL2, LMO7, APLNR, TRADD, FGB, QRICH1,
MAP2K6, IL1A, DEFB129, CYBC1, RPGRIP1L, YY1AP1, MMS19, EDN3, PEG3, GCSAML, RNF114, GPCPD1, LPAR5, FRG1, ZNF189, ELL2, TIMCC, SLC12A7, BDKRB2, RUSF1, MTFR1L, ADHFE1, R3HDM2, LGALS8, KIF14,
SIX5, ZNF618, ICAM5, TMEM187, JPT1, ISG15, GGT5, AKAP19, MLLT3, ZC3H7B, SHLD1, MBOAT1, RBM5, XXYLT1, COMTD1, GLRX2, EIF2S1, RNF14, ANGEL2, ADAMTS12, NLRP11, TBC1D26, LRAT, ABCC6, PURA,
PLXNA2, VAV1, ZSCAN31, PPP4R1L, MANF, RBBP8NL, GTPBP3, IFNA16, NPHP1, DDX4, BRD7, PPFIA1, ANKRD49, STEAP3, MMP23B, CLMP, RBFOX1, YLPM1, CBFB, GINS1, RPL13, ARHGAP42, SAMD1, TBPL2, WDR77,
SERPINF1, MATCAP2, JTB, STIL, TMEM183A, USP6NL, INTS6, RAD21L1, SCGB1A1, CXCL8, DLL1, HAPLN4, UBE3D, OVOL2, SCNN1B, HIC2, PPP2R3B, CASR, BLOC1S1, KPNA3, JPH2, AQP3, KCNH7, NFX1, HOXA6,
HAUS1, CDH20, PSPC1, PIH1D2, ATF5, SLC8A1, DDX31, NCF4, CADM4, ATP6V1D, SELENBP1, BECN1, ANK1, TNFSF15, USP17L20, MEX3D, PIAS4, FAM20C, NMB, ACE2, MAPK8, TF, ATP1A2, ZPR1, HTATIP2,
VEGFB, EPOP, MSANTD4, PAK5, ATG4B, NEDD8, DDX55, SRBD1, CRISPLD1, PLA2G12A, NUP133, DDAH2, TBC1D5, HECW2, CLECL1, TMEM38B, MYF5, GTF3C4, HAGH, LRRC37B, HECTD1, TEX47, CCR10, ANKRD20A4P, ERC2,
TTC21A, ADIPOQ, APAF1, FAM227B, ERO1B, GON4L, TCEA2, SLC1A4, PSMC3IP, S100A6, LHFPL2, DDX59, CDKL1, PRKAR1B, SLC27A1, CARS2, DHFR, ELF5, CASKIN2, AOPEP, IRF2BP1, MSH6, TFCP2, SIGLEC9, THRSP,
TMEM165, ASCC3, GID4, XRCC6, ZNF557, SLC25A20, SCD5, MOS, DEPDC4, ARHGEF9, EMB, ZNF274, CDC42EP2, ZNF580, DDX24, METTL21A, LSM11, EHHADH, ZBTB42, SMARCA2, SLC25A43, STING1, DDX18, TRABD, KHDRBS1,
METAP1, SHPK, APCS, MTX1, GTF2F1, UROC1, HAVCR2, FRG1BP, FOXC1, TRIM73, SLC10A3, PSKH1, SPATA45, CNOT2, MYO6, STEAP2, OOSP1, KRT4, C12orf57, P4HA2, FRYL, P2RY13, SETMAR, FUT4, C2orf15,
LRRC43, OSBPL3, ACER3, STMN4, EGFR, SRR, PTF1A, KLK13, SLC30A9, HRH3, GDAP2, HOXD1, LEPR, ARID2, MIER2, SLC7A8, DUSP16, OXNAD1, MUS81, ABL1, LRRC36, CCL15-CCL14, MIB1, HIPK2, KLHL27,
CAMK2G, BCL2L13, KLHL5, FNIP1, HOXC8, OSBPL2, ACTR3C, TMEM14A, GCC2, ZC3HAV1, E7EN36, PRICKLE2, PI15, ZNF738, ACADVL, ADGRF4, ANKFY1, ENPP1, FOSL1, RASD1, NPIPA3, MCM9, AGAP3, RBMS3, CXXC4,
RAB15, ZNF445, STK39, PLK2, EIF3M, PSMD8, MYO19, MVK, KANK2, UTP23, OR4N4, CDR2, RTF1, AJAP1, CDK5RAP1, MOCS1, AKNA, CCDC149, U2AF1, SCCPDH, IL11RA, SLC2A12, CENPK, A1BG, MIOS,
EDC3, DOT1L, PRCP, SEPTIN9, MTF1, FAM149B1, GLO1, ZNF813, APEH, TMEM167A, TMEM260, LARP1, KLHL38, HACD4, TMC4, PAIP2, PARP4, ST8SIA1, FHAD1, OTUD6A, SMAD9, RPS6KA5, TRIM35, PYHIN1, SKIC3,
CDHR1, IGSF9, IFNA21, KIF3C, SHISAL1, OTUD6B, TAF6L, GUCA1C, DHRS3, MTF2, LPIN1, FAHD2A, METTL15, Q9H3B6, ZNF532, CCPG1, FAM117B, AGO1, CCDC171, ATP4B, CYB5A, ZNF587B, DRC7, FLVCR1, ASH2L,
GNB1L, FEZ1, MED31, MTRFR, AKT1S1, ZNF85, FIP1L1, ZNF2, AP1AR, CYB5D1, COPA, CDRT15P3, TMCO4, NANP, AP2B1, GTPBP6, CPB2, BTBD2, NAA80, USP18, OR2AK2, RANBP1, KRT34, RASL12, MBOAT7,
NECTIN2, JAG2, ZFR, PEX6, FBXW10, PPP2R5D, TK1, SAMD14, SP110, PRKN, PSMD1, TMEM185A, SUPT5H, HLA-DQA2, PRR12, ARMC6, OTOP2, NUP37, PPP3CB, RRAGD, FBXO7, TEKT4, INPP5B, RPL17-C18orf32, CHGB,
MMAB, ANP32E, RANBP3L, RPA3, GCLM, DEDD, DCAF8L1, PCCA, MAP3K13, CNNM1, CYP4F12, ODR4, COLCA1, ZNF585B, TTC8, IKBKG, SHISA3, ELF2, FABP12, POMGNT2, VPS39, NAT8, SFXN5, XAGE2, FXYD4,
DHAS1, H3C10, CIMAP2, DCTD, TTC16, SNX18, GOLGA4, SERPINE1, SPIRE2, TIMP1, NR3C2, TRIM67, KIAA0319L, NOTCH1, OXR1, CYP4X1, GEMIN8, SLIT2, NHLH1, ACAD11, SLC22A1, ADCY4, PIN4, C9orf152, CTSL,
TTC27, TOP1, CPSF4, CILP2, PNKP, RHOH, CEP250, MAP2K4, KCNJ5, IL33R, KCNA4, FAM90A1, KLF9, IER3IP1, PHKA2, SMCO4, MAFA, FGG, ANKDD1B, GTF2I, NBPF6, EPS8L3, MT-ND1, FXN, CFAP77,
SMIM19, TMIE, PDCD4, PPEF2, KDM5B, SLC46A2, NLGN1, NPAS4, TIMM29, BCDIN3D, MSRB1, LRRC15, GRK3, SLC12A2, PROS1, TUBB4A, CCNL1, SLC25A39, ANKRD31, RASGRF1, HUNK, ATF7, TTYH2, NSUN7, WDR12,
CNNM2, ITPKB, TMEM11, RNF20, C2orf68, ENDOG, SNAPC2, SNX21, PDIA2, CHUK, AREL1, ICOS, NMNAT1, DCAF13, INTS9, TMEM218, STRN3, AKAP8L, NME6, SEC16B, ARFIP2, WDR37, VCAM1, TRIM29, PAQR7,
CHIC1, EGR1, CADPS, TAX1BP1, MS4A18, GRN, SYNE3, NUCLEOLIN, RFLNA, KIAA2013, OPTC, DSC3, CSTF2T, CRABP1, DPYD, APP, C21orf140, SLC9A9, SLC37A3, OCEL1, RPL10, CLCF1, UTP3, CAMKK2, KRABD5,
SRCAP, SPATA6L, LONP1, PDLIM7, LRRN2, SLC48A1, CSTF3, C19orf18, XCL2, ZC3H14, ATP6V0E2, PREX2, SKOR1, DPT, CRIPT, TBPL1, KRT80, ZNF76, SOX4, HTR1A, FOSB, ZNF16, ESRRG, GGH, CHST11,
AP5Z1, IL37, LTBP3, DDX6, SUGP2, SPATA32, RNASE6, UBAP1, MDP1, DNAJC16, KDELR2, MYORG, TSN, B4GALNT4, PSME3, SPIN2A, ARVCF, FAM170B, HLA-A, ABCD4, AOC2, MEOX1, MMACHC, TKT, SLAMF9,
RIPPLY2, WDR26, SGTA, B9A007, ABI2, FRS3, LRFN3, EYA3, CADM3, PDE7A, NEUROD4, TRIML1, TMEM223, CXorf66, MSLN, MOCS2, PKM, RETREG3, RIC8A, NCOA4, TTLL12, UBE4A, SMU1, LAMB1, GOLGA7B,
NOMO3, GLOD5, RGS5, SYPL2, ZNF138, SYN1, ACOT11, GPR15LG, C16orf54, TMEM39A, VANGL2, TESK2, CPS1, TUBA3C, WSB1, LRRC25, SIM1, H2AC21, GRIA4, TMEM143, FCER1G, RSPO3, PLD4, RPS29, CRYBG1,
RPL7A, QRSL1, TCHH, UQCR11, ALX1, TRMT44, SASH3, SPOCD1, LTO1, SORL1, SMAGP, SLC44A4, SH3GLB1, IGSF23, ACAP3, EXOSC6, GAMT, CBY1, B4GALNT1, F13A1, FRY, MLEC, CC2D1B, FAM20A, APOO,
YTHDC1, ARHGEF2, ZCWPW1, DICER1, SETD2, MPDU1, ZNF354C, PSG4, RMND5B, NDUFV3, COX8A, REST, ENKUR, GIMAP6, NACAD, POLR1D, PPP1R11, KIFBP, RAP1A, AKAP9, MDH1B, ITGAX, ZNF670, ZNF112, LRRC4,
CLDN15, USP40, WNT2, SLC35A3, PEX39, ZNF133, ATP1B3, GORASP1, PDE4D, ZC3HAV1L, PIGN, CSPP1, MRPL1, DEFB134, MYT1L, LINC02694, DBF4B, TMEM50A, DDX42, ADAMTS3, FCGR3A, AHCTF1, DUS3L, GSG1L, DPPA2,
MCOLN1, GPRC5B, KDM5C, AAGAB, SSPN, SEH1L, BAIAP2L1, MFSD6L, LACTB2, EPHX4, GIGYF1, CEP55, KRT37, SERPINE2, LYRM1, ZNF232, PAX3, PRSS45P, PAXBP1, BTN3A2, ZMYND15, LDOC1, CD247, TGOLN2, TAC1,
SLC16A11, CAT, OR8B4, ICAM1, ZNF75A, RENBP, GOLGA3, MFAP5, PHACTR2, ARL8A, GPX4, RIMKLA, MRPL54, GMFB, MIEF1, SH2D2A, GLOD4, SST, CPAP, PLXNC1, NXF3, ARRDC3, MCU, LAMP2, PLAC8,
CREB3L2, TNNT3, PRG3, URB1, FLT3, CEP15, ANKRD12, NUDT16, THSD4, NDUFS2, UBE2V1, KRT222, PAGE1, COQ6, TCP10L2, SLX4IP, SLC12A6, DAZL, SCNN1A, A8MUH5, RNF214, FITM2, LOC728741, TIAM2, LRRC4C,
FAM89A, ARHGAP31, POLE, EME1, ACBD4, RIPK3, GAS6, ATP6V1G2, TCP11L2, ABHD11, BTG2, IGF1, IRAG1, IFRD1, CDC23, CZIB, RASGRP1, STARD10, ELMOD1, UGT2B17, NT5DC4, CCDC12, EEFSEC, F2Z353, PTCD2,
WDR64, ZNF599, EFR3A, SLC27A2, TFF1, SDR9C7, CALHM3, EEF1A2, HSDL2, TMEM259, TSPAN31, FAM167A-AS1, CD3E, GHRL, DHRS4L2, UQCC1, GPR153, TMEM231, ST20, ZNF32, GPAT2, IFNLR1, TMEM86B, MED19, SLC25A40,
TJP2, SLC30A10, SUB1, CKMT2, ARSD, RESF1, DNAJA1, CDON, ANXA3, HINT2, CEBPZOS, EEF1AKMT2, ANXA7, TPD52, NOP10, ADGRG4, CYP1A1, TLDC2, ACCS, CAPN5, OLR1, TP63, IDS, ERP27, ADCY3,
PRAM1, TGFBRAP1, FAM13C, TREM2, CAMK1D, BTNL3, OR2A7, AK2, ARL4C, ZNF480, ATP1B1, SPDYE3, RNASE10, FMNL3, DZANK1, GABRD, KCNG4, SENP3, PDIK1L, IFT25, ZBTB4, ANXA6, PITPNB, ARRB1, TATDN2,
EIF3F, CFAP47, TTC3, CPSF6, PIK3CD, MRPS26, ZBTB39, STAT2, SPART, RNASE1, OLFM2, UQCR10, ACY1, CDC25A, MRPS18C, ALPI, ZNF25, PLN, ATPAF2, ZNF771, FGA, APOBEC3G, RCN1, GPATCH11, RNASEK-C17orf49,
PDIA6, MCM4, TBX19, SNAP47, MCIDAS, NTRK2, DAND5, ATP13A4, CLCN4, ARG2, IFT80, APOL4, CNKSR2, CDC42BPB, YG018, GDPD5, SCG3, KLHL1, DCAF12, SART3, GMPR, ARGFX, P2RY14, CLTRN, UBE4B,
PTPRC, RIN3, ACTRT2, MAP4K1, RYR2, ROPN1B, ISM2, CRYBG2, YWHAH, PHLPP2, PSAP, TMEM132A, MAVS, WDR20, MGAT4B, XDH, SEPTIN1, CNGB1, IL12B, NFATC4, DPM1, PCDHB8, CPNE2, YEATS2, UBL5,
CAV1, CFAP157, ZNF200, WFDC8, ZNF548, GRHPR, IFNAR1, KGD4, TRAIP, LRRC19, SLC9B1, SPRY4, LPXN, DNAAF5, OR2T11, PRDM2, USP22, TRAF5, PCGF2, PPAN-P2RY11, ABCA5, FOXD3, MED18, SNCG, CHFR,
ARHGEF40, TRIQK, SERINC4, ATXN1L, CEP192, SCRN1, METAP2, EEIG2, MMP25, PLPP3, PTEN, MASP1, ETNPPL, SPRTN, MFSD12, C6orf163, WDR44, CARD14, BEND7, MAMDC2, ABCC3, USP32, RNF6, IL18R1, LETM2,
MSL3, LRIT3, OXA1L, CLPTM1, CENPP, NSMCE1, YAP1, CASK, SPATS2, RPL4, SLC13A3, CUX2, MSTN, SETD9, CPEB3, IL15, VTI1B, ZNF549, SNED1, PTGIR, HPD, SH3GL1, MTG2, COX6A1P2, SPTY2D1,
ETV7, TKFC, CUTA, INIP, NPRL2, TLR5, RNF43, RPL21, GSTO2, BHLHE23, SRSF6, RNF34, BST2, ATG2A, NETO2, NNAT, SLC35H1, SPMIP6, DMRT2, NECTIN1, TCEA1, HOGA1, FLOT1, CYCS, TACR2,
CHRM3, SUCLG1, SEPTIN7, DEPDC7, UBC, EEF1AKMT3, KLHL34, CLTB, CERS5, NBEAL1, CDK5, NAGPA, ATP2A2, LKAAEAR1, NICOL1, DDI2, UTRN, CLEC2B, SLC35C1, ADGRG5, CDK8, ZNF566, PRNT, ZFP62, UMODL1-AS1,
LNX2, RARS2, ANKMY1, PLEKHF2, FDFT1, GPRIN2, CDR2L, SLCO5A1, ELOVL2, ASPG, ABCA3, POU3F1, KRT8, RNF44, HOXD9, FBXL2, TDRD1, LDLRAD4, LINS1, VPS25, MRPL32, HCFC1, PPP2R5A, COX7B, ALG6,
ZFP30, CAPNS1, PPFIA4, PRH1, SPINK5, SNAI3, ARCN1, RADIL, DACH2, TOR1AIP2, ZNF134, CXXC5, RBM26, UGCG, DNAJC7, EXOC5, TUFT1, RPL26, CAPN1, FABP4, SEBOX, OTUD7B, MLYCD, LINC02908, OMD,
PHF3, SLC25A46, G3BP2, UBE3C, ETNK1, G0S2, DCAF4, TANC2, USP45, CSF1, DUOX1, SYN3, SAT2, MACROH2A1, BEND5, EPHA10, EIF2B2, ARPC4, NOP58, FAM86C1P, GIMAP4, CARMIL1, DCAF15, MIA3, OR51Q1,
SSR3, FKBP1A, SHISA6, SDR42E1, DSG4, RSF1, H4C11, CSNK1G3, DEAF1, POMGNT1, TCAF2, NEURL4, TRMT9B, ZNF20, SDHAF3, FMO2, PDK3, NDUFS7, METTL13, BANF2, ADTRP, ANKRD23, SLC19A2, CLCN2, MYO9B,
FAM151A, ORAI3, WNT7A, DCAF10, NXT1, CDCA2, MLX, NPFFR1, GTF2IRD1, GNPNAT1, CDK9, MYH9, C1QL2, WSCD2, VIRMA, ACER2, ZNF773, SDR42E2, KIF4B, BUD31, PTPN13, UQCC4, HRC, MTARC2, IRF2,
YIPF7, ENTPD8, SPATA17, XYLT2, AAMP, NME3, C1orf226, LINC02871, ZBTB16, TTC9, H2BC3, CAPN3, MANSC4, CTSV, GABRR2, RNF185, IL17A, CYFIP2, PDE3A, CYP3A43, NSUN6, SPDYE1, TEX10, BCL2L2, TNRC6C,
RALGAPA2, CA11, CCND3, SMUG1, ARMCX2, ZNF35, PLXNB2, STARD3, PLAT, B4GALT3, NAPSA, SANBR, C3orf70, EXOC7, SLC17A3, PRTFDC1, GOLGA5, KLHL22, BET1, ESRP2, MFSD11, IKBKE, SRI, ICE1, ANGPT4,
SLC29A2, OR52E2, ACTR5, GPR171, GOLGA7, ITSN1, CRLF3, CYP2S1, ABCD1, PLXNA3, ZNF783, BEX1, GAD2, DHRS13, TMEM126B, UTF1, INPP5J, TNKS2, CDYL, ORM1, COQ7, TENM2, NFKBIE, EIF2B1, SNRPC,
TNFRSF10B, GARIN5B, NAPB, LITAF, CENPH, SRSF12, PTPN3, GPR141, ZDHHC5, CFAP276, HACL1, STBD1, SYMPK, HSD11B1, C17orf67, HYPK, PAK1, KCTD2, LY96, ODAD1, MACIR, ING2, ISOC2, CLDN2, GOT1,
KCTD18, GPC2, GDF2, ZKSCAN4, BLK, ST3GAL3, C20orf144, LARS2, NECTIN4, STRBP, PYGL, SLK, ITGA7, DGAT2, MED11, IMP3, ITPKA, FAR2, MEIOB, ZFAND2B, CDKAL1, MXD4, BATF, EDN1, KLHL30,
TKTL2, POPDC2, NOTUM, IRX1, TLR10, DNAJB5, TRIB1, POLD2, PARD3, P2RY10, TAS1R3, TRIM58, ERP44, CBLN3, LYSMD4, KRT10, PPP4R4, TRIM46, DYNLT3, CWH43, ZBTB1, DMAC1, ATP8A2, NAALADL1, STXBP2,
RFTN2, TSC22D3, ZNF107, ORC5, BCAS1, SLC44A5, OSBPL9, NXNL2, C2CD2, CRYGN, MARF1, CHRNB1, DHFR2, EPX, CHN1, OR7A5, PDE3B, NUP50, SP5, LLPH, ZNF101, CCR7, PPP1R9A, HOOK2, ZNF654,
Q9P184, DDX53, OSTC, COP1, KRIT1, BCL7B, SMTN, DAB2, PAQR8, DOK4, SLC39A4, PPP2CB, NAAA, RAB40C, FAM86B2, ZNF639, SOD2, OSTF1, ASTN2, TCEANC2, PRKD3, BAALC, ZFHX2, UNG, LONRF1,
USP30, HUWE1, SYCP2L, FHIP2A, VRK2, ARHGEF7, DAG1, PKN2, FXR1, DAD1, FAM50B, ARMH1, NUS1, FAM167A, SP7, SULF1, TENT4B, C17orf107, RMI2, ZNF613, EPB41L2, APOBEC3H, WSCD1, CBX8, MEN1,
KDM6A, RBP5, MLLT6, CDC73, RGMB, LEFTY2, PACS2, COG5, SOBP, RPS28, VDAC3, FBXO16, FAM110A, WDR76, SLC20A1, CMTM2, CCKBR, SERPINA3, RSPH3, ITGB1BP1, SGSM2, ATP5F1EP2, FAM13A, ACP1, RPS15A,
FAM8A1, MS4A4A, ATP2C1, GSTM1, PLEKHA6, S1PR3, KCTD4, KCNG1, ID2, CYB561D2, MTPAP, LRRTM3, NIBAN1, ADNP, LOX, CT45A5, MAP10, RAD9B, KIF16B, ANGPTL4, A4GNT, TNFRSF21, COL5A1, PHF23, RPL26L1,
IZUMO1, NCMAP, ATG14, EIF4A2, LENEP, C1orf74, MAP2K1, RGMA, PTPRR, POLR3D, GJA10, AGAP10P, KRCC1, PRRG3, OVCH1, GIPC2, GDA, CRMP1, PIP5KL1, ZBTB48, POLR2B, NFIX, MYLK4, NEGR1, THNSL1,
SLC13A1, MBL2, MBD1, H2AC7, MTERF4, TPST2, GJC2, CNOT1, PROKR1, RILPL2, TPI1, CXorf38, RRM2B, FAM133B, ZSWIM6, IDI2, P4HB, RBP4, ANAPC15, SAAL1, FBXO30, RERG, PNN, PSG5, RAD9A,
CRY2, BICDL2, GRPEL2, FLYWCH1, ATP6V1C2, ATG12, ITPRIPL2, ARFGAP2, GGTLC3, PSD2, G6PC3, ASCL2, RBM39, LTAP1, PPARGC1B, SSUH2, RBM43, GCNT1, KRT75, PRKCSH, CIMAP3, ALG10B, INTS14, AMPH, RASSF7,
DGCR6L, MINPP1, CENPQ, SIPA1L3, WDFY1, ADSL, AMBP, DNM3, EXOSC3, PXMP4, LINGO2, OPN4, SLC18A3, LRRN1, FARSA, SHANK2, AAR2, COX17, SLC15A5, BLTP2, ADNP2, PAOX, DTX2, ZNF736, TBC1D8B,
F11R, IRGC, IFNA17, S100A9, NME1, KEL, ERLEC1, EPHB4, SLC33A1, TIPE2, DYNC1I1, BCL6B, EVI5, LRBA, IGF1R, CFAP263, CDC16, PTGR1, TRIM36, BHLHA9, TBR1, GALNT14, CFAP53, TSPAN14, RNF183,
MID2, SRPX, KRT71, BAG4, VPS35, ALDH9A1, NQO2, SPACA9, ZNF483, ZSCAN5A, ARGLU1, FCGR2B, OLIG3, DISP3, PIGO, ZMAT3, NOL9, GABARAPL2, SPTSSB, TRH, RUFY2, TTC9C, CCDC107, BTG1, C1QTNF7,
CLMB, ASNSD1, SNX32, CACNA2D2, SOX5, ZNF668, ZWILCH, SLC7A10, IQCC, SGCA, ACTR2, STK17B, NUP153, SMYD4, RAB1A, C5orf47, ZNF764, PAK2, DNM2, PYGB, SLC32A1, HDGFL1, ADGRB1, MED27, PSMB2,
LYST, CYTIP, P3H1, POLR2K, TFG, ZNF474, AAK1, LYAR, SLC11A2, ACTR3, TBC1D10C, RNPC3, NACC1, CTSH, HES1, EPN3, SPATA2L, SREK1, FGFR3, GNPTAB, RNASE11, ZNF598, SPATA31J1, AMOTL1, CHIA,
TMEM237, ELOB, MXD1, SLC5A11, ADCY9, VEZT, ZNF223, MIR1-1HG, SCRN3, PSKH2, MPZL3, ADAM2, CDKN2AIP, RTP3, CHRNE, DHRS9, PTHLH, RNF169, STAT1, SCARA3, PWP2, DLG1, TXNDC17, FANCC, ZNF792,
BCR, CKAP2L, ABLIM2, FGF21, ASIC4, KNOP1, HHAT, ZNF512, CALB2, PLCL2, ERCC6L, BICC1, GAL3ST1, QTMAN, PRELID2, FOXP2, PWWP2A, ASB6, COX4I1, APCDD1, PHAX, BEAN1, RBM8A, GSPT2, SLC24A3,
LRMDA, TAGAP, MAPDA, GTF2E1, SHPRH, IGF2, GRK6, KIN, FGF18, C5, PPP1R1A, MMAA, PDE1C, ELK4, SRRM1, ACCSL, LRRC37A2, ZGPAT, RAB19, PLGRKT, TBKBP1, POLR1B, SLC38A1, YS045, PPP1R16A,
IL23R, ALPG, CHCHD1, FBXO11, TP53INP1, SGCG, TMTC3, SAP30, TM9SF4, LAPTM4B, PLCD1, IPO7, SYT12, SLC25A31, ABTB1, ABCB5, CCDC59, CHRM4, MDGA1, CKAP2, SPTLC2, FZD1, FLNA, CACYBP, ANKRD53,
IFFO2, SLC29A3, DIAPH3, D3DNK7, ZNRF3, GPR4, ST8SIA2, TAF12, TMEM59, ADAMTS17, ADRA2A, SNAPC4, TMEM229B, ARSA, E2F5, ZNF514, PRMT1, ZFAND1, RPL7L1, LZTS1, LDHD, HS3ST2, CNPY1, NABP1, OTOS,
GALR2, PRSS54, RHOBTB2, FOXE3, ELOF1, FAM169A, CWC25, NAMPT, RAB32, HFM1, ASF1A, ANKRD30B, MEX3C, FAM3A, YPEL2, DUSP28, NCOA2, KCNJ4, TIMD4, TOMM6, SDCBP, SH3BGR, TRPV3, ATP6V0A2, C11orf96,
PYCARD, PAEP, ATP11C, GLIS1, COA1, E9PJI5, DUOX2, RAD51C, CSPG4, VPS33B, ATAD1, KRT31, OSTN, LEO1, HDAC2, ENGASE, MRPL48, STK40, ASH1L, RSPH14, STK36, PNPT1, PGS1, FFAR4, PITX1,
EIF4A3, DEFB118, DEFB112, R3HDM4, ABHD1, AARS1, SAMD10, ACOT12, SPATA31E1, LRPPRC, DEDD2, TIMP2, SPTBN2, PDE9A, TEX261, DCLK2, MKNK2, OFCC1, SAC3D1, GRB14, TYMSOS, TRMT1L, C1R, CYB5B, MAGIX,
TPSG1, FBP1, AK9, CCDC90B, MAOA, RTCB, TUB, MCOLN2, REM1, CALY, NEDD4L, NFATC2IP, WNT4, OR2B11, NAP1L6P, SSH1, KPNA7, AEBP1, SLC12A9, SLC6A13, PLSCR1, PLXNA1, WDR82, RANBP10, ANKLE2,
PPP1R3E, SAYSD1, SPINT1, GALK2, GYG1, MED28, CFAP54, KIF6, CDC27, SZT2, STK4, PGAP3, MARCHF2, MAP3K6, SF3B5, PLCH2, TEX14, SYCE3, RAX, KAT2A, GNB5, SLC45A3, CHRM2, SLC16A3, LRRC59,
OR8S1, RCC1, RALGDS, SLCO4A1, MAP2, HEPACAM2, NINJ1, PLG, EVX2, ETFRF1, OR5A2, RNF122, RIMKLB, DDX54, ETHE1, TGDS, PICK1, FTSJ3, EGFL8, LGI4, BLOC1S2, LCN8, PPP4R2, ZNF592, ZC3H11A,
GNAI2, EBAG9, GSK3B, MYO15B, WWTR1, FXYD2, CNOT8, FERMT3, TCEAL4, CYP2D6, PPP1R18, CFAP96, ATP5MC3, SLC6A17, DZIP1L, CRTAC1, PRR14L, UROS, MTAP, EFEMP2, SEC24A, AKAP17A, GLYR1, TTBK1, ZP1,
TIE1, DUS2, PLIN2, TOMM40, ZNF385A, TPPP, TNFRSF19, MUC2, CCR9, COL20A1, GORAB, CCDC14, LAIR1, EXT2, CRABP2, WRAP53, TGFB3, POLR1A, CSTA, KCNIP3, PSMD6, TAF15, BCL7A, RPP38-DT, GALM,
PTOV1, MLXIPL, COL18A1, GPR63, NDUFAF6, ABHD3, CAMK2N1, ABHD17A, MAGOHB, RAC2, FIBIN, USP34, H1-2, ZNF710, TPD52L1, ZNF417, SYTL3, SEMA6C, ERCC5, APBA1, SLN, DNM1L, A4GALT, EN1, EIF4G3,
BMP7, DRC11, LPAR2, BMAL2, TSPAN19, TSC22D2, ZNF426, CD2BP2, IFITM1, TCTN3, TAS1R1, PRR23A, DNAL1, HIP1, USP50, MAGEB1, JRKL, TBC1D10B, PDE6B, QTRT2, IAH1, LFNG, H2BC21, KDM3B, TBCC,
CLU, MRPL50, LRRC72, RNASEH2A, NEK10, CSTPP1, DUSP9, POLI, MXI1, CAPZB, DMRTC2, WDR3, TAS2R4, REEP5, I3L2F9, SOX3, MAP3K21, HGFAC, SNRPE, PLCL1, MACC1, WDR89, UBR4, UNC5CL, DNAJC12,
PLPPR2, RTL5, HYI, MAP7, SERGEF, MYLIP, HESX1, LINC02898, ISLR2, CAMK2D, APPL1, DENND4A, SORCS1, RRP7A, SFSWAP, REXO1L11P, AAAS, SLC3A1, SCUBE3, NUCKS1, GOLGA8N, D6RB28, ARRDC2, HMOX2, PRIMA1,
NUTM2F, GLRA3, COL17A1, RTP2, NDUFAF3, ARHGEF25, AFMID, DIPK2A, ZNF501, CMTM4, NKX6-1, LINC02693, CEP104, GEMIN6, OR8K1, LLGL1, UBAC1, IHO1, CHI3L2, EMC6, LRRC75B, PTP4A2, SMC2, SORCS3, RRAS,
RESP18, HSPA14

Gene set: Stomach
